Set: Glycerol kinase deficiency, adult form ORPHA:284414
Species: Homo sapiens
Database: Enrichr library Orphanet Augmented 2021
Set type: genes associated with a disease
Resource: http://www.orphadata.org/

Genes (101):
AC018755, ADGRE2, ADGRE3, AIF1, APOBEC3A, AQP9, BCL2A1, BIN2, C19orf38, CARD16, CASP5, CCL4, CCR1, CCR5, CD300A, CD300LB, CD300LF, CD48, CD53, CD86, CEACAM3, CEACAM4, CLEC12A, CLEC4A, CLEC4D,
CLEC4E, CLEC6A, CLEC7A, CSF2RB, CTBS, CTSS, CXCR2P1, CYTIP, FCER1G, FCGR2A, FCGR3B, FGR, FPR1, FPR2, GAPT, GBP5, GK, GPR65, HCAR3, HCK, HK3, IGSF6, IL10RB, IL1R2, IL1RN,
IL2RG, IRF2, ITGAX, JAML, LILRA1, LILRA3, LILRA5, LILRA6, LILRB2, LIPN, LRRC25, LY86, LYZ, MCEMP1, MNDA, MXD1, NAMPT, NCF1, NCF1B, NCF1C, NCF2, NCF4, NLRC4, NPL, PIK3AP1,
PILRA, PLEK, PTAFR, PTPRC, RGS18, RNASE6, SAMSN1, SIGLEC14, SIGLEC5, SIGLEC7, SIGLEC9, SIRPD, SNX20, TASL, TBXAS1, TIPE2, TLR1, TLR2, TLR8, TNFSF13B, TNFSF14, TREM1, TREML4, TYROBP, VNN1,
VNN2
